Amz2
Mus musculus, miEAA, NPInter mature

microRNAs (15):
mmu-miR-1191a, mmu-miR-155-5p, mmu-miR-1967, mmu-miR-1971, mmu-miR-1981-5p, mmu-miR-1982-3p, mmu-miR-200c-3p, mmu-miR-327, mmu-miR-409-3p, mmu-miR-669a-5p, mmu-miR-669l-5p, mmu-miR-693-3p, mmu-miR-713, mmu-miR-876-3p, mmu-miR-881-3p
